Organism: Homo sapiens
Source: Harmonizome dataset CCLE Cell Line Gene Mutation Profiles
Set type: cell line
Association: gene-cell line associations by mutation of gene in cell line
Measurement: gene mutation by hybrid capture sequencing

Genes (91):
- ILK (integrin linked kinase)
- PDE4DIP (phosphodiesterase 4D interacting protein)
- PCDH15 (protocadherin related 15)
- NCOA3 (nuclear receptor coactivator 3)
- STAT5A (signal transducer and activator of transcription 5A)
- TSSK3 (testis specific serine kinase 3)
- TSSK4 (testis specific serine kinase 4)
- PIK3R1 (phosphoinositide-3-kinase regulatory subunit 1)
- PRKD3 (protein kinase D3)
- HNF1A (HNF1 homeobox A)
- DKK1 (dickkopf Wnt signaling pathway inhibitor 1)
- TNK2 (tyrosine kinase non receptor 2)
- MAP3K1 (mitogen-activated protein kinase kinase kinase 1)
- PAFAH1B2 (platelet activating factor acetylhydrolase 1b catalytic subunit 2)
- FANCA (FA complementation group A)
- PGR (progesterone receptor)
- MAP4K2 (mitogen-activated protein kinase kinase kinase kinase 2)
- UBE3B (ubiquitin protein ligase E3B)
- SPP1 (secreted phosphoprotein 1)
- ACACA (acetyl-CoA carboxylase alpha)
- HIF1A (hypoxia inducible factor 1 subunit alpha)
- MAP3K14 (mitogen-activated protein kinase kinase kinase 14)
- CNTRL (centriolin)
- PTK7 (protein tyrosine kinase 7 (inactive))
- MYLK (myosin light chain kinase)
- AKAP12 (A-kinase anchoring protein 12)
- KMT2C (lysine methyltransferase 2C)
- LHFPL6 (LHFPL tetraspan subfamily member 6)
- TTBK1 (tau tubulin kinase 1)
- CLTCL1 (clathrin heavy chain like 1)
- BCL3 (BCL3 transcription coactivator)
- PRKD1 (protein kinase D1)
- RPS6KA5 (ribosomal protein S6 kinase A5)
- CCR6 (C-C motif chemokine receptor 6)
- FOXP1 (forkhead box P1)
- AFF1 (ALF transcription elongation factor 1)
- STK33 (serine/threonine kinase 33)
- ADAM28 (ADAM metallopeptidase domain 28)
- STK31 (serine/threonine kinase 31)
- NR1H2 (nuclear receptor subfamily 1 group H member 2)
- EPHA8 (EPH receptor A8)
- EPHA6 (EPH receptor A6)
- FLI1 (Fli-1 proto-oncogene, ETS transcription factor)
- NSD1 (nuclear receptor binding SET domain protein 1)
- PMS1 (PMS1 homolog 1, mismatch repair system component)
- DACH1 (dachshund family transcription factor 1)
- BCR (BCR activator of RhoGEF and GTPase)
- TRPS1 (transcriptional repressor GATA binding 1)
- NPR1 (natriuretic peptide receptor 1)
- RBPJ (recombination signal binding protein for immunoglobulin kappa J region)
- CDKN1B (cyclin dependent kinase inhibitor 1B)
- MECOM (MDS1 and EVI1 complex locus)
- MAF (MAF bZIP transcription factor)
- TEC (tec protein tyrosine kinase)
- KLK7 (kallikrein related peptidase 7)
- RPS6KL1 (ribosomal protein S6 kinase like 1)
- TTN (titin)
- CSF1R (colony stimulating factor 1 receptor)
- BCL2L11 (BCL2 like 11)
- MAST4 (microtubule associated serine/threonine kinase family member 4)
- ITPR2 (inositol 1,4,5-trisphosphate receptor type 2)
- GRIA3 (glutamate ionotropic receptor AMPA type subunit 3)
- EEF1D (eukaryotic translation elongation factor 1 delta)
- RASGRF1 (Ras protein specific guanine nucleotide releasing factor 1)
- POU5F1B (POU class 5 homeobox 1B)
- PRKDC (protein kinase, DNA-activated, catalytic subunit)
- TMPO (thymopoietin)
- TMEM123 (transmembrane protein 123)
- MAP3K19 (mitogen-activated protein kinase kinase kinase 19)
- INHBA (inhibin subunit beta A)
- CYLD (CYLD lysine 63 deubiquitinase)
- TP63 (tumor protein p63)
- NOTCH3 (notch receptor 3)
- VEGFC (vascular endothelial growth factor C)
- GUCY1A2 (guanylate cyclase 1 soluble subunit alpha 2)
- MN1 (MN1 proto-oncogene, transcriptional regulator)
- RECQL4 (RecQ like helicase 4)
- NCAM1 (neural cell adhesion molecule 1)
- WLS (Wnt ligand secretion mediator)
- FANCC (FA complementation group C)
- RPS6KC1 (ribosomal protein S6 kinase C1)
- ALPK2 (alpha kinase 2)
- IKBKB (inhibitor of nuclear factor kappa B kinase subunit beta)
- MAML3 (mastermind like transcriptional coactivator 3)
- FLNA (filamin A)
- PAX3 (paired box 3)
- ETV1 (ETS variant transcription factor 1)
- RAPGEF2 (Rap guanine nucleotide exchange factor 2)
- CTBP2 (C-terminal binding protein 2)
- KAT6B (lysine acetyltransferase 6B)
- TRIM33 (tripartite motif containing 33)

Gene set: HLFA
disease: epidermoid carcinoma (Cell Line Ontology, CLO_0003783)
